# central neurocytoma

Organism: Homo sapiens
Source: Harmonizome dataset DISEASES Text-mining Gene-Disease Association Evidence Scores
Set type: disease
Association: gene-disease associations from automated text-mining of biomedical literature
Measurement: association by text-mining

Genes (31):
SYP, ENO2, GFAP, RBFOX3, OLIG2, PRKAR1A, NELL2, NELL1, NES, SOX6, MIB1, OLIG1, MAP2, PDGFD, MKI67, PTBP1, BIN1, SNRPN, DAP, SYN1, SMUG1, NDRG1, MYCN, PCNA, B3GAT1,
MSTN, MGMT, TP53, VIM, FGF2, SAG
